Organism: Mus musculus
Source: miEAA, GO Annotations indirect mature

microRNAs (22):
- mmu-miR-669f-3p
- mmu-miR-466n-3p
- mmu-miR-466e-3p
- mmu-miR-297b-3p
- mmu-miR-669m-3p
- mmu-miR-206-3p
- mmu-miR-466a-3p
- mmu-miR-290a-5p
- mmu-miR-758-3p
- mmu-miR-466d-3p
- mmu-miR-467g
- mmu-miR-466d-5p
- mmu-miR-381-3p
- mmu-miR-539-3p
- mmu-miR-466i-5p
- mmu-miR-133a-3p
- mmu-miR-466l-5p
- mmu-miR-292a-5p
- mmu-miR-29c-3p
- mmu-miR-466k
- mmu-miR-467f
- mmu-miR-21a-5p

microRNA set: epithelial to mesenchymal transition involved in cardiac fibroblast development (GO:0060940)
